# adult abdominal segment nerve

Organism: Drosophila melanogaster
Source: Alliance of Genome Resources curated wild-type expression

Nerve that extends posteriorly from the adult abdominal ganglion. There is one that extends from each abdominal segment 1 to 5.

Genes expressed here (1):
- ITP (Ion transport peptide): (adult stage, immunohistochemistry) PMID:18418898

Further genes annotated to more specific terms (1):
- Lk (Leucokinin)

Identifier: FBbt:00004104
Parent terms: is a adult abdominal nerve
Child terms with annotated genes: adult first abdominal nerve (1); adult second abdominal nerve (1); adult third abdominal nerve (1); adult fourth abdominal nerve (1); adult fifth abdominal nerve (1)
